# HES4 (hes family bHLH transcription factor 4)

Organism: Homo sapiens
Source: ChEA3, GTEx co-expression library
Content: the 300 genes whose expression follows the factor's most closely across GTEx samples

Co-expressed genes (300):
HEY2, CRIP2, C11orf96, RASL12, MCAM, WTIP, C1orf54, TRABD2B, KLHL26, PPP1R14A, KCNA5, FOXC2, FOXC1, CSRP2, TBX2-AS1, HCCAT5, NTF3, RRAS, SMAD7, ACTA2, HEYL, NTRK3, RNF180, C1QTNF2, DACT3,
PMEPA1, MAFK, TBXA2R, DSTN, TAGLN, CRIP1, GPR20, CRLF1, GJA4, CAVIN3, FOXS1, CCND2-AS1, CSPG4, SLX9, PKIG, FRY, COL18A1, TINAGL1, DAPK3, TBX18, TNFSF12, GGTA1P, SELENOM, MYL9, FHL5,
FLNA, CCDC107, ARHGEF17, LETR1, ARHGEF39, SMIM10, ADIRF, LDLRAD2, ID2, RCAN2, NGF, LINC00670, LINC01278, TMEM47, GLIS2, IER5L, SBDSP1, TPM2, AMIGO2, HAUS7, SORBS2, KCNAB1, HCFC1R1, PCDHB7, MSRB3,
NOTCH3, IGFBP7, CDH6, RGS5, COL14A1, GRK5, AOPEP, VEGFB, SPEG, PRKG1, LINC00310, LINC02544, RHOB, AP1G1, C12orf57, STK38L, PDE3A, C1QTNF7, ADCY5, PCDHB9, PCDHB6, RERGL, SOD3, CTR9, UBE2E2,
ACTA2-AS1, CCDC3, CPED1, WFDC1, USP35, HTR1B, ADRA2C, PCDHB10, JUNB, FGF13-AS1, SBDS, ASPN, MIR497HG, METTL13, ADAMTSL3, EFHD1, RBPMS2, CCDC102A, P2RX1, RAB21, RTL8B, BCAM, NUP50, ZFHX3, SCARF2,
SIVA1, SH3BGRL, NENF, RMI1, EMD, MXRA7, TASP1, TMEM181, HACD1, ZBTB10, DNAJC14, FBLIM1, JAM3, LTBP3, ADAMTS10, C1QTNF5, CLIC4, IRAG1, CZIB, INAFM2, LINC01611, CACNA1C, ITGA7, GCC1, IGFBPL1,
METTL24, PRR14L, RHBDF1, TCF7L1, RBPMS, MOB2, PACERR, MUSTN1, PLN, NSD1, LIMS2, PRDM16, CTF1, A4GALT, ENAH, ANKRD37, RTL8C, SRF, EOGT, CHSY3, ILK, DMWD, NR1H2, INPP5A, MARVELD1,
FXYD1, KCTD10, CSTF1, LINC02523, JAG1, CBY1, PRDM11, FCHSD2, LINC01139, PPP1R3G, CSRP1, PLEKHG3, FMOD, MSC-AS1, ACTN4, COL8A2, GTF3C4, LMOD1, RASSF3, ECM2, ESD, LTBP1, PCOLCE2, RAMP1, RSU1,
CHLSN, KDM4A, PXDC1, LINC02398, SUSD5, REM1, ACKR3, S1PR3, SGIP1, PLAC9, JUND, NR4A3, MRGPRF-AS1, PCSK7, ZNF362, CRTC3, KCNE4, CD151, LINC01600, HRCT1, PDGFA, PCDHB8, TRAPPC8, BCL7C, AIP,
ESYT2, GEM, ESAM, PLCE1, LDOC1, UTP18, FBXL7, DMPK, ID3, FBXL22, GUCY1A1, SLC25A34-AS1, RTL8A, INTS14, SOBP, DNAJC16, FRZB, LZTS2, ARL2, DDAH2, JAK2, CNTN4, RHOQ, DUSP8, PDE4C,
MARK1, VHL, RHOC, IFT43, CASC18, TSC22D1, FAF2, PLS3, PALB2, IFT70B, WFS1, INAFM1, ADAMTS9-AS2, MFGE8, MCRIP1, PPP1R12B, PDE5A, NBDY, BMPR1A, AKT3, SMG8, NXPH3, FOXL1, COL4A2-AS1, PABPC4L,
SPARCL1, C6orf62, MAFF, ACAN, C1QTNF1, OR51E1, FASTKD3, JPH2, IREB2, ATP10A, PROSER1, HNRNPK, GNG8, POLR1B, PTGIS, PCDHB12, HDX, CALHM5, EDNRA, SERTAD4-AS1, SYDE1, PDLIM7, MYOCD, SACS-AS1, EFEMP2
